Organism: Homo sapiens
Source: miEAA, GO Annotations indirect mature

microRNAs (107):
hsa-miR-3200-5p, hsa-miR-4530, hsa-miR-548p, hsa-miR-6780a-3p, hsa-miR-5582-5p, hsa-miR-483-3p, hsa-miR-4762-3p, hsa-miR-6511b-3p, hsa-miR-7162-3p, hsa-miR-3679-3p, hsa-miR-6756-3p, hsa-miR-215-5p, hsa-miR-6800-5p, hsa-miR-7111-3p, hsa-miR-338-3p, hsa-miR-3690, hsa-miR-631, hsa-miR-362-3p, hsa-miR-4291, hsa-miR-5688, hsa-miR-7-2-3p, hsa-miR-4635, hsa-miR-137-3p, hsa-miR-378h, hsa-miR-181a-5p,
hsa-miR-670-3p, hsa-miR-3127-3p, hsa-miR-21-5p, hsa-miR-1238-3p, hsa-miR-5193, hsa-miR-148a-3p, hsa-miR-206, hsa-miR-199a-5p, hsa-miR-193a-3p, hsa-miR-6875-3p, hsa-miR-378b, hsa-miR-619-3p, hsa-miR-6865-3p, hsa-miR-146a-5p, hsa-miR-495-3p, hsa-miR-6826-3p, hsa-miR-875-3p, hsa-miR-660-3p, hsa-miR-6511a-3p, hsa-miR-4803, hsa-miR-4446-5p, hsa-miR-6871-3p, hsa-miR-1468-3p, hsa-miR-335-5p, hsa-miR-329-3p,
hsa-miR-23b-5p, hsa-miR-378c, hsa-miR-4310, hsa-miR-4539, hsa-miR-1245b-3p, hsa-miR-6881-3p, hsa-miR-500b-3p, hsa-miR-6765-3p, hsa-miR-4725-5p, hsa-miR-153-5p, hsa-miR-3124-3p, hsa-miR-6128, hsa-miR-3661, hsa-miR-375-3p, hsa-miR-30a-3p, hsa-miR-3065-3p, hsa-miR-5196-3p, hsa-miR-4522, hsa-miR-7152-5p, hsa-miR-7157-5p, hsa-miR-1827, hsa-miR-192-5p, hsa-miR-514a-5p, hsa-miR-378a-3p, hsa-miR-142-5p,
hsa-miR-8058, hsa-miR-613, hsa-miR-378d, hsa-miR-518c-5p, hsa-miR-8063, hsa-miR-548e-5p, hsa-miR-766-3p, hsa-miR-8485, hsa-miR-378f, hsa-miR-3622a-3p, hsa-miR-378e, hsa-miR-510-3p, hsa-miR-6832-3p, hsa-miR-378i, hsa-miR-29b-3p, hsa-miR-3074-5p, hsa-miR-30e-3p, hsa-miR-7-1-3p, hsa-miR-141-3p, hsa-miR-3622b-3p, hsa-miR-422a, hsa-miR-5009-5p, hsa-miR-26b-5p, hsa-miR-30d-3p, hsa-miR-1-3p,
hsa-miR-200a-3p, hsa-miR-23a-5p, hsa-miR-4649-3p, hsa-miR-1299, hsa-miR-127-5p, hsa-miR-145-5p, hsa-miR-587

microRNA set: positive regulation of immune response (GO:0050778)
